Organism: Homo sapiens
Source: miEAA, NPInter precursor

microRNAs (1):
- hsa-mir-210

microRNA set: NONHSAG013815
